positive regulation of CD80 production (GO:0150145)
Homo sapiens, miEAA, GO Annotations indirect mature

microRNAs (1):
- hsa-miR-335-5p
